Organism: Drosophila melanogaster
Source: Alliance of Genome Resources disease annotations

Associated genes (1):
- spin (spinster): implicated, CEA (P{PZ}spin<10403>|spin<Delta58>) PMID:29046397; CEA (P{lacW}spin<k09905>|P{PZ}spin<10403>) PMID:29046397

Further genes annotated to more specific terms (48):
Npc2d, Spn43Aa, CG7049, Ect3, Spn88Ea, Npc2h, Ance-3, Cht10, fdl, Npc2g, nec, Spn47C, Spn55B, Hexo1, Cht7, Sap-r, Ance, Ance-4, Spn28Da, Npc1a, Spn53F, CG1572, Gba1a, Npc1b, Spn28B,
Spn42Dd, Spn27A, Cht11, Cht8, Hexo2, PyK, Gal, Spn38F, Gba1b, Spn28F, Ance-5, CG5731, CG3376, Acer, Spn88Eb, Ance-2, CG7997, Spn31A, Npc2b, Npc2a, Npc2c, Hr96, Spn28Db

Disease: sphingolipidosis
A lipid storage disease characterized by functional deficiencies in the enzymes needed for lysosomal degradation of sphingolipid substrates.
Identifier: DOID:1927
Synonyms: sphingolipidoses; sphingolipid storage disease; sphingolipid storage diseases
Parent terms: is a Lysosomal Storage Diseases, Nervous System; is a lipid storage disease
Child terms with annotated genes: mucosulfatidosis (1); metachromatic leukodystrophy (2); Krabbe disease (1); Fabry disease (24); Niemann-Pick disease (9); Gaucher's disease (8); gangliosidosis (5); Sulfatidosis (3)
